# AU565

Organism: Homo sapiens
Source: Harmonizome dataset DepMap CRISPR Gene Dependency
Set type: cell line
Association: gene-cell line associations by sensitivity of cell line to gene knockdown
Measurement: relative cell proliferation

Genes (562):
NFXL1, JAGN1, LRRFIP2, FNDC3A, SNTB1, DCAF4L2, FBXO38, COL14A1, MMP16, ADORA2A, PRPS1, OR6F1, PKIA, IDH2, MTSS1, CSMD3, TRPA1, SPDEF, ZC3H12B, ASB3, MYL2, CFAP97, ATXN1, MFN1, CCN3,
SPATA2, SLC16A3, SLC30A8, TTC7B, GHITM, MMP14, ZCCHC13, NEUROD2, HEY1, MMAA, ARL5C, DENND4C, ZNF398, SLC4A10, KATNA1, WIPF2, HEMK1, LTN1, ZMYND11, CACNB1, AP1B1, ANKHD1, STMN2, OR6Y1, SLC26A7,
CACHD1, NEUROD4, FOXJ1, KRTAP29-1, TP53I13, KRT74, MADD, FOXL1, AAGAB, SH3TC2, TBC1D22B, MRC2, PPP1R1B, PGAP3, GATAD2B, SCCPDH, CASZ1, DNAJC7, MTMR8, CYP4V2, ANXA13, OSGIN2, NHLRC1, CRTC2, COPS7A,
KRTAP9-9, MAP2K6, PALS2, VGLL1, KRT26, CHST3, ALDH18A1, OLIG1, GSDMB, TNFRSF13C, THRA, KRTAP22-1, FBXW7, TMEM208, MIEN1, GRHL1, TFAP2C, TRIML2, PHETA1, SLF1, CYP11B1, CNEP1R1, TPSAB1, ASF1A, GAST,
PCNX2, CWC27, ZNF800, XDH, ABHD16B, LRRC3C, PSMD5, TAC3, ASCC2, ZKSCAN3, DYRK1A, AMDHD2, CYGB, CSNK2A1, ARIH2, FOXA1, CPNE6, SYDE1, BTBD17, TEAD4, TPPP3, RASEF, MCRIP1, AAK1, NME5,
SEBOX, OR5M1, ABHD8, CEBPB, ZNF112, C14orf93, RLN2, ZNF93, PSG11, LSM1, UGT2B11, MTHFD2L, RTL3, FAN1, LAMA5, MNT, CYP4F2, PEPD, HIVEP2, OR1L4, HCRTR1, RNF185, PTPRN, VAMP4, MICAL3,
KCNK16, PTX4, CD74, CBLN3, ZNF16, OR6M1, FEZF2, CSTF2, SLC26A11, SEPTIN10, KRT31, ERBB3, SIAH1, VN1R2, KRT28, HELZ, ERGIC2, TGIF1, GZMB, KDM5C, OOSP2, CNOT4, ZNF775, ENAH, FBXO6,
BSG, MAFG, TBXA2R, CYSLTR1, RER1, AVPR1A, OR6N2, COL9A3, KCTD15, RHOV, UBQLN1, NTAN1, GRB7, KCTD14, IGSF9B, H3C6, HTR5A, TRIR, PHKA1, TCF25, CIDEB, FILIP1L, PYCR1, CHI3L2, KXD1,
RNF212B, GSDMA, COL11A2, LTB4R, CCDC124, ADNP, UQCC2, TAS2R46, PPP3CA, LMTK1, HOXA6, COL20A1, LACTB2, CXCL11, CDX1, LINGO3, DNAH7, NR3C2, GZMH, JMY, XKR4, OR5D16, LYRM9, HSD3B2, OR51A7,
LRRC4C, ACKR1, AMER1, NOVA1, PRXL2A, KDM1A, DYSF, OTC, PGP, CFAP77, DEFA4, NOS1AP, BSX, SIRT6, OR52N5, MCU, CEBPE, BAG6, KIF2B, MYH7, SMTN, CHST8, KCNC4, ATF7IP, B3GNT2,
NSFL1C, DCAF11, AK3, OR7C1, SPSB1, KRT6A, NGLY1, TMEM161A, ANKRD33, H1-7, FAM222B, ATAD1, ASPHD1, JARID2, PLPPR5, CSF3, SYNGAP1, LRRIQ3, SMIM3, GPR137C, RBM43, ZNF689, COQ10B, PCED1A, SLC52A1,
OR52A5, NXPE4, SACK1A, KIF22, S1PR2, NELL2, DCLK3, TIGD6, MGA, F2RL3, SNX20, OR5K1, IREB2, CDKL4, SDR39U1, ZC4H2, RHOT2, C12orf60, WNT10B, RAG2, SEMA5B, IFIH1, RBM5, FRG1, TMED8,
NID2, DSTN, SORBS1, CCL22, KCNH8, ADRA2B, GABBR2, SYNE2, IBTK, FBXO11, CHAT, TRAM1, USP2, IKZF3, GMEB2, PPCDC, AJAP1, SCN4A, SRM, HNRNPUL2, HIPK3, ELOVL2, STEAP4, SACK1D, KIR2DL4,
TMEM97, SFTPA2, ZNF829, JDP2, GLS, ERN1, ITGAE, OSBPL11, TGFBI, FUNDC1, LCT, ERBB2, ESD, DDI2, NARS2, GJA5, KCNJ16, SLC20A1, GPR119, ZNF385A, TRIM14, OR5L2, CMTM5, ITIH6, ERLEC1,
OR2AP1, OR52J3, SMCHD1, OR10G4, OLAH, VAV2, GNPAT, TLE3, LPP, ZNF235, PDK3, USP34, FASTK, PIN1, DEFB127, CATSPERQ, ASAH2, RRM2B, OR1C1, CELA3A, RAB5C, SPATA19, CAMK2B, GOLGA5, OR13C9,
MAPKAP1, SPATA18, P2RY10, LGALS9, RAB11A, FAM194C, CLCA1, FOXN1, ZBED4, ACTC1, TTPAL, SLC22A4, MYO15A, HOATZ, DCDC2, ALDOC, CNOT6L, CREB1, RASA3, STK11, LGALS3BP, FAM133A, BTN3A2, SERP2, PRMT6,
FCER2, KLHDC7A, OR5P3, DIDO1, OR52D1, DRC2, RASAL3, C6orf141, FBXO48, PTGDR2, OR2M2, FUBP1, DNER, UBE3D, RGPD4, KCNB1, EFS, POMGNT1, FMC1, CCDC87, TAS1R1, MAPK8IP3, DHRS3, CRAMP1, REPS1,
TOR1AIP1, SLC12A6, TMEM74, IL1B, LMCD1, KCTD6, IRX3, STMN3, ARHGAP11A, DNASE1L3, AOC1, OR6A2, OR2A25, MFAP5, SOX13, TSC2, MRPL11, TADA2B, BPGM, CD14, TNRC18, RASSF4, CCDC51, CEACAM16, KYAT1,
NIPA2, PATE4, ARMC5, RHOXF1, HECTD1, SLC2A14, CLC, VDAC2, CREBRF, ANKRD39, C10orf62, BLOC1S6, CRLF3, VPS13C, CD1B, CLPB, PIM3, MAGEE1, PYY, NT5E, SSTR3, CCR9, FBXL8, ARSH, NAA35,
MON1B, NRBP2, ITGA11, ST6GALNAC2, ATOH7, EDA, CCNF, ITM2B, ZFX, WAPL, PPP1R14C, OR10G7, HAL, SMARCD2, OR10H5, GALNTL5, UBA6, KLHL38, TEX101, SAMD4A, PPM1A, LRRC8A, DHX29, CTSD, ZNF668,
GORASP1, ZKSCAN2, ZNF536, RBBP7, PRR12, PLXNC1, SERPING1, RNF144B, CLEC4C, BIRC6, TNPO1, NUP210L, IL18, TAMALIN, DEFB126, PDIA2, CAMLG, DEDD, ZNF467, RBM23, EPHX3, LBX2, UXS1, ROBO3, GPR148,
HOMER2, SLC38A9, IQCF6, IGLL5, RICTOR, TFPT, TBL1XR1, LILRB3, OR10H3, BCL2L10, PDE6A, CLDN12, ABCA8, EPHA3, MARCHF1, DDX19A, SLC15A3, KPNA2, MTTP, SYT17, FUCA1, NFE2L2, APH1A, VMA21, ATAD2,
SLC26A5, BMP1, OR51D1, KRT35, ZDHHC20, MAP3K10, NUP58, CEP85, WNT10A, POTEH, PLPP1, ARHGEF9

Link: https://depmap.org/portal/cell_line/ACH-000248
